Gene list: CST1
Species: Homo sapiens
Database: Enrichr library BioPlex 2017
Set type: proteins that physically interact with the named protein or belong to its complex
Resource: http://bioplex.hms.harvard.edu/

Genes (33):
ACTR3, APLF, B3GALNT1, C1D, CAMK1D, CCRL2, CPLX4, CST4, CTSH, CTSL, CTSV, DDX31, FBXO42, FRMD1, FTH1, GKN1, GTF2B, HBM, HVCN1, KCNG4, KIR2DS2, MAP2K6, NDUFA13, PACSIN1, PLEKHG6,
RCAN2, RHOBTB1, SLC32A1, SNRPF, SNX27, TNFRSF19, UBTD2, UQCRQ
